# diabetes mellitus;

Organism: Homo sapiens
Source: Harmonizome dataset GAD Gene-Disease Associations
Set type: disease
Association: gene-disease associations curated from genetic association studies
Measurement: genetic association by data aggregation from genome-wide association and other genetic association studies

Genes (10):
- KCNJ11 (potassium inwardly rectifying channel subfamily J member 11)
- CDKAL1 (CDKAL1 threonylcarbamoyladenosine tRNA methylthiotransferase)
- CDKN2B (cyclin dependent kinase inhibitor 2B)
- SLC30A8 (solute carrier family 30 member 8)
- IL6R (interleukin 6 receptor)
- HHEX (hematopoietically expressed homeobox)
- IGF2BP2 (insulin like growth factor 2 mRNA binding protein 2)
- CDKN2A (cyclin dependent kinase inhibitor 2A)
- TCF7L2 (transcription factor 7 like 2)
- IDE (insulin degrading enzyme)
